Gene set: AVK(WBbt:0006823)
Species: Caenorhabditis elegans
Database: WormEnrichr library Anatomic Associations WormBase 2018
Set type: genes associated with an anatomical structure

Genes (28):
cam-1 coel-1 coq-8 dbl-1 dkf-2 efn-2 fax-1 flp-1 gcy-29 inx-12 inx-18 inx-19 inx-2 inx-6 inx-7 inx-8 inx-9 let-60 ncs-1 ntc-1 sox-2 tax-6 unc-42 unc-47 unc-7
unc-9 vab-2 vab-8
